Transcription factor: THAP2 (THAP domain containing 2)
Species: Homo sapiens
Database: ChEA3 tissue library, all tissues
Content: genes co-expressed with the factor in samples of this tissue

Co-expressed genes (300):
RP1-144F13.4, YTHDC1, RP11-159H10.1, RP1-164F3.8, RPL5P26, FXYD6, BTBD10, C18orf32, RP11-89K11.1, PCDHB15, TAPBP, PCDHB2, WSB1, MLLT11, RAB3IP, AL928654.7, SSBP2, TUBA1A, SCOC, AC009120.8, RCN2, PSPHP1, NREP, GNG2, BCAS2,
KBTBD6, CRMP1, TM7SF3, ZNF677, FAUP2, RUFY3, ATAT1, NACAP5, STMN1, FSD1L, RNF38, RP4-791C19.1, STX12, DIP2C, ZNF624, YWHAQ, GRIA1, TRIM36, FGFBP2, MRFAP1L1, SKP1, ZC2HC1A, PCYT1B, GET1, HEMK2,
ZNF730, TERF2IP, MAPK10, GSTA4, MAGED1, TTC3, RP11-116B19.2, TUBB2B, SRP9, CERS5, BLCAP, INA, EPM2AIP1, TMSB15A, ELAVL4, ANKRD46, ZBED8L, NRXN3, SRGAP3, HSDL1, MAP2, BTBD8, ZNF568, FNBP1L, GRIK2,
BTF3L4, KIDINS220, PAFAH1B3, SRP14, RO60, TAGLN3, ST8SIA2, ZNF197, VBP1, DPYSL5, ZNF253, RP11-1070B7.2, ST6GALNAC5, RFX3, FAM229B, MORN4, RAB2A, MAGED4B, IFT81, STMN2, DTWD1, AASDHPPT, GDPD1, KIF3A, CHRM5,
NKX2-1, RP11-762H8.2, RTN1, ZNF43, RGS17, CCDC90B, ACADSB, JPT1, CTNNA2, MAGEH1, PAK3, H2BC26, FAM9B, UNC79, DCC, KLHL28, WNK3, STMP1, FZD3, TUBB3, DRAXIN, CCDC30, RP11-613H2.2, SNX27, RP11-539G18.1,
SOX4, CSRNP3, ATXN7L3B, C17orf75, AC007906.1, PTBP2, C12orf60, ABHD1, DLX1, GYG2P1, MYBL1, SVBP, HSF2, OR7D2, GABARAPL2, DNAJC18, LLNLF-187D8.1, ARL6, IFT88, PGM2L1, CEP15, ZBED11, CTD-2525I3.8, AC003002.6, ZNF430,
AMN1, RP11-104G3.7, THAP9, SERF1A, SGCB, MAP1B, SOX11, TMEM169, SOX6, SAMTOR, ARB2A, ARLN, CD200, RPAIN, CEP170, RP11-153M7.3, DIP2C-AS1, NBEA, MAP3K13, CCN6, CCDC158, ELOB, AGBL4, SLC16A14, GLB1L,
TRIM2, RP11-474L23.3, ZNF143, H3-3A, XXBAC-BPG32J3.22, SEC22A, CRIPT, CH507-9B2.9, LINC02210, TMSB15B, PAIP2, BEX4, MPPED2, ATL1, MARCHF6, PCDHB8, ZNF397, GRIA4, GNG3, PSMC6, ZNG1F, GPM6A, DLL1, PEBP1P1, ARSG,
C14orf132, ANAPC13, CALM2, PTS, TARS3, BEX2, AMZ2P1, MAGI1, TSG101, L3MBTL1, ZNF548, BEND5, FEZ1, CADM1, FGF13, HDIP1, RAB1A, REM2, RP11-17M15.2, WBP1L, SCG3, ZNF385D, SDHAF4, CFAP92, AL365202.1,
WIPF3, RP11-250H24.6, ATP6V1F, SMIM18, ACTL6B, CXADR, KLHDC8A, RBM8A, DCTN6, PFN2, FAM227A, SKIDA1, ARL3, UBE2V2, DCTN3, GSPT2, SP9, C8orf74, FAAP24, NECAP1, PCDHA6, SMARCE1, CFAP97D1, RP5-1028K7.3, KCTD19,
NKIRAS1, RP11-341N2.5, ELAVL2, PPP1R9A, ETNK1, DNAJC24, GNAI3, JAKMIP2, DRC8, EIF1B, RND3, WASF1, FAM241B, KLHL9, ZNF248, TAC1, RAB3C, RP11-465N4.2, GALR1, DNAJB14, FAM110B, PJA2, SANBR, ZNF20, FBXO16,
RPSAP36, PCDHB13, RP11-195F19.29, ADAM3A, ABCA9, AL596220.1, NYAP2, TSC22D1, UBE2E3, STMN4, SERINC1, CTB-50E14.5, ST8SIA1, PKIA, DUSP18, SCRN3, CBR4, RP11-1348G14.1, ZNF33A, TRIM73, TUBB2A, PRMT2, RPS23P2, LRRC49, PDE1A
